Gene list: pir
Species: Homo sapiens
Database: Harmonizome dataset GeneRIF Biological Term Annotations
Description: pirin (iron-binding nuclear protein). This gene encodes a member of the cupin superfamily. The encoded protein is an Fe(II)-containing nuclear protein expressed in all tissues of the body and concentrated within dot-like subnuclear structures. Interactions with nuclear factor I/CCAAT box transcription factor as well as B cell lymphoma 3-encoded oncoprotein suggest the encoded protein may act as a transcriptional cofactor and be involved in the regulation of DNA transcription and replication. Alternatively spliced transcript variants have been described. [provided by RefSeq, Jul 2008] (NCBI Entrez Gene Database, 8544)
Set type: biological term
Association: gene-biological term associations from literature-supported statements describing functions of genes
Measurement: association by literature curation

Genes (2):
NFE2L2, PIR
